cytoplasmic microtubule
Rattus norvegicus, Gene Ontology annotations

Any microtubule in the cytoplasm of a cell.

Identifier: GO:0005881
Parent terms: is a microtubule; part of cytoplasm
Child terms with annotated genes: astral microtubule (11); axonemal microtubule (64); cortical microtubule (3); cytoplasmic microtubule plus-end (2)
Aspect: cellular component
Evidence codes: IBA biological aspect of ancestor; IDA direct assay; IEA electronic annotation; ISO sequence orthology; ISS sequence or structural similarity

Genes annotated directly (20):
- Apc (APC regulator of WNT signaling pathway): colocalizes with, IBA
- Arhgap18 (Rho GTPase activating protein 18): located in, ISO | part of, IEA
- Bcl10 (BCL10, immune signaling adaptor): located in, ISS; IEA; ISO
- Bysl (bystin-like): located in, IDA PMID:15305856
- Clasp2 (cytoplasmic linker associated protein 2): is active in, IBA | located in, ISS; ISO
- Clip1 (CAP-GLY domain containing linker protein 1): located in, IDA PMID:11290329; IEA
- Clip2 (CAP-GLY domain containing linker protein 2): located in, IDA PMID:11290329; IDA PMID:9427243; IEA
- Clmp (CXADR like cell adhesion molecule): located in, IEA; ISS; ISO
- Cyld (CYLD lysine 63 deubiquitinase): colocalizes with, ISS | located in, ISO
- Dnai7 (dynein axonemal intermediate chain 7): is active in, ISO | located in, ISO
- Gramd2b (GRAM domain containing 2B): is active in, IBA | located in, ISS; IEA; ISO
- Kif2c (kinesin family member 2C): colocalizes with, ISS
- Map10 (microtubule-associated protein 10): is active in, IBA | located in, ISS; ISO
- Mapre3 (microtubule-associated protein, RP/EB family, member 3): is active in, IBA | located in, ISO
- Mid1 (midline 1): colocalizes with, IEA | located in, ISO
- Serp1 (stress-associated endoplasmic reticulum protein 1): located in, ISS; IEA; ISO
- Snph (syntaphilin): is active in, IBA | located in, ISS; ISO
- Synj2 (synaptojanin 2): located in, IDA PMID:11498538
- Tmem214 (transmembrane protein 214): located in, ISS; IEA; ISO
- Trpv4 (transient receptor potential cation channel, subfamily V, member 4): colocalizes with, IDA PMID:20657843

Genes annotated directly: located in, ISS; ISO (6):
Arl3, Birc5, Dcxr, Sctr, Selenos, Srprb

Genes annotated directly: located in, ISO (16):
Clasp1, Dync2li1, Nin, Bcas3, Tpt1, Tubg2, Spaca9, Tpt1l2, Tuba1c, Tuba1b, Apc2, Mtus2, Tuba1a, Dynlt1, Bicd1, Tpt1l3

Genes annotated directly: is active in, IBA (7):
- Dync1h1 (dynein cytoplasmic 1 heavy chain 1)
- Mapre1 (microtubule-associated protein, RP/EB family, member 1)
- Mapre2 (microtubule-associated protein, RP/EB family, member 2)
- Reep3 (receptor accessory protein 3)
- Reep4 (receptor accessory protein 4)
- Sybu (syntabulin)
- Togaram2 (TOG array regulator of axonemal microtubules 2)

Genes annotated directly: is active in, IBA | located in, IEA; ISO (4):
- Enkd1 (enkurin domain containing 1)
- Cfap96 (cilia and flagella associated protein 96)
- Reep2 (receptor accessory protein 2)
- Cimap1d (CIMAP1 family member D)

Genes annotated directly: located in, IEA; ISO (6):
Fam161b, Fhdc1, Gtse1, Hid1, Rab3d, Tubg1

Further genes annotated to more specific terms (72):
Arfgef2, Ccsap, Cep162, Cfap107, Cfap126, Cfap141, Cfap144, Cfap161, Cfap20, Cfap206, Cfap210, Cfap276, Cfap45, Cfap52, Cfap53, Cfap68, Cfap77, Cfap90, Cfap95, Cimip2a, Cimip2b, Cimip2c, Dusp21, Dynlt3, Efcab6,
Efhb, Efhc1, Efhc2, Enkur, Fam161a, Ift70a1, Ift70a2, Ift70b, Kif18a, Kif18b, Kif9, Map9, Misp, Mns1, Nme7, Numa1, Pacrg, Pafah1b1, Pde4dip, Pierce1, Pierce2, Ribc1, Ribc2, Rpgrip1l, Saxo1,
Saxo2, Saxo4, Saxol1, Spag8, Spmip10, Spmip11, Spmip5, Spmip6, Spmip8, Spmip9, Tekt1, Tekt2, Tekt3, Tekt4, Tekt5, Tektip1, Tektl1, Tubb3, Tubb4a, Tubb4b, Tubb5, Tubb6
